# chitin binding

Organism: Xenopus laevis
Source: Gene Ontology annotations
Aspect: molecular function
Evidence codes: IEA electronic annotation

Binding to chitin, a linear polysaccharide consisting of beta-(1->4)-linked N-acetyl-D-glucosamine residues.

Genes annotated directly: enables, IEA (5):
- ctbs.S (chitobiase S homeolog)
- chid1.L (chitinase domain containing 1 L homeolog)
- chit1.S (chitinase 1 (chitotriosidase) S homeolog)
- XB5763442.S (provisional ortholog of chitinase acidic S homeolog)
- ctbs.L (chitobiase L homeolog)

Identifier: GO:0008061
Parent terms: is a carbohydrate derivative binding
